Gene set: RERFLCAD1
Species: Homo sapiens
Database: Harmonizome dataset CCLE Cell Line Gene CNV Profiles
Description: cell line derived from lung (Cancer Cell Line Encyclopedia)
Set type: cell line
Association: gene-cell line associations by copy number variation of gene across cell lines
Measurement: copy number variation by microarray

High copy number (494):
EMP1, LINC01559, GRIN2B, GSG1, HTR7P1, FAM234B, APOLD1, GPRC5D, LOC100506314, MIR614, DDX47, MIR613, RPL13AP20, GPRC5A, BOLL, PTH, BMAL1, BTBD10, HEBP1, TPMT, NHLRC1, KDM1B, PGPEP1, FLJ36777, GRPEL1,
TADA2B, LOC100129931, CFAP184, MIR4798, MIR4454, TBC1D14, LOC650293, HMX1, MIR3138, AFAP1-AS1, PSAPL1, FAR1, LOC285484, WFS1, JAKMIP1, MIR378D1, SERPINB9, SERPINB9P1, TUBB2B, LINC01011, SERPINB6, TUBB2A, LOC100507194, BPHL, NQO2,
HTATSF1P2, RIPK1, HTRA3, SH3TC1, RASSF10, LINC00958, RNF4, ATF7IP, CFAP99, HAUS3, MXD4, MIR4800, ZFYVE28, AFAP1, LINC00955, LOC100133461, MRFAP1L1, S100P, BLOC1S4, ADRA2C, LRPAP1, HGFAC, FAM86EP, CTBP1-DT, LOC100130872,
CTBP1, TMED11P, WDR1, MIR4274, GPR78, TRMT44, ACOX3, LINC01587, EVC, EVC2, PSMG4, CAP2, FAM8A1, LINC01085, DHFR2, COMMD8, H4C16, WBP11, H2AJ, GUCY2C, PLBD1, GABRA4, COX7B2, ZNF518B, ABLIM2,
MAN2B2, MRFAP1, TMEM128, LYAR, ZBTB49, NSG1, STX18, CYTL1, MSX1, STX18-AS1, CLNK, PPP2R2C, ZNF876P, CLRN2, QDPR, TAPT1-AS1, FGFBP2, LOC93622, TAPT1, FGFBP1, ZBED11, FBXL5, RNF212, ZNF141, ZNF721,
PIGG, CD38, BST1, MED28, DCAF16, NCAPG, SLC75A1, FAM184B, IDUA, NOP14, NOP14-AS1, ADD1, HTT-AS, TMEM175, GAK, TNIP2, GRK4, DGKQ, DOK7, UVSSA, C1QTNF7, SPON2, CC2D2A, NKX3-2, LINC01097,
LINC01096, MIR5091, USP17L26, USP17L18, USP17L25, USP17L24, USP17L15, USP17L13, USP17L12, USP17L21, USP17L11, USP17L27, USP17L29, USP17L17, USP17L9P, USP17L20, USP17L6P, USP17L22, USP17L28, USP17L19, USP17L5, USP17L30, USP17L10, MGST1, STRAP,
CPZ, SKP1P2, CRMP1, LMO3, NUP153, HSP90AB2P, SLC22A23, STX19, C12orf60, SMCO3, ART4, OTOP1, ATP10D, ZNF732, ATP5ME, FGFRL1, SLC26A1, LCORL, KIAA0232, SH3BP2, PCGF3, HTT, MSANTD1, FAM193A, MAEA,
MIR572, HS3ST1, SLC49A3, MYL5, CRIPAK, CPEB2, CPEB2-DT, ASPNAT, RAB28, EPS8, DERA, SORCS2, BOD1L1, LETM1, TEAD1, RERGL, PTPRO, RERG, PDE6H, MGP, ARHGDIB, ERP27, ARL13B, SMIM20, ZNF595,
POLN, RGS12, PDE6B, LGI2, SEPSECS, MIR4275, TBC1D19, SEPSECS-DT, CCDC149, STIM2, DEFB131A, SLBP, TMEM129, FAM53A, NICOL1, NELFA, MIR943, PI4K2B, SCARNA22, LDB2, CCKAR, RBPJ, SEL1L3, LAP3, KIF13A,
DHX15, MIR573, PPARGC1A, SLCO1B3, CNGA1, NIPAL1, TXK, SLAIN2, LOC100505912, ANAPC4, GABRB1, ZCCHC4, SLC34A2, KCNIP4-IT1, PROM1, SOD3, LOC100129917, DEK, ADGRA3, CAPZA3, PLCZ1, SLC10A4, ZAR1, SLIT2-IT1, MIR3974,
GABRG1, GBA3, PACRGL, PHOX2B, ABCA11P, ALG10, NFXL1, CORIN, SHISA3, DRD5, DTHD1, GOLT1B, RECQL, SPX, ZNF718, MIR548I2, PYROXD1, ARAP2, YARS2, FGD4, NSD2, PDS5A, UGDH-AS1, UGDH, SMIM14,
LOC401127, RPL9, LIAS, GABRA2, SLCO1C1, PDE3A, SYT10, BEND4, LIMCH1, PROS1, PTTG2, PKP2, PGCKA1, SLCO1B7, MIR4801, SLCO1B1, IAPP, SLCO1A2, LDHB, GYS2, NWD2, H3-5, DNM1L, AEBP2, FAM114A1,
KLHL5, MIR574, TMEM156, KLB, RFC1, WDR19, LOC100506393, GRXCR1, TACC3, FGFR3, DCAF4L1, SLC30A9, TMEM33, CPLX1, RBM24, ATP8A1, MIR218-1, RELL1, TBC1D1, PGM2, KCNJ8, UCHL1, ETFBKMT, AMN1, RESF1,
PIK3C2G, LOC344967, TLR10, TLR6, TLR1, KLF3, KLF3-AS1, UBE2K, PLEKHA5, DENND5B-AS1, BICD1, FRYL, GUF1, GNPDA2, YIPF7, ST8SIA1, CMAS, ABCC9, MIR4802, N4BP2, RHOH, CHRNA9, NSUN7, RBM47, LINC00941,
MICA, HCP5, STK32B, APBB2, MUCL3, TMTC1, IPO8, CAPRIN2, HCG26, MICB, DENND5B, RGPD3, ST6GAL2, PCDH7, DDR1, MIR4640, VARS2, SFTA2, GTF2H4, FLJ13224, SINHCAF, LYVE1, OR52E8, ORM1, MTRNR2L8,
MIR4485, RNF141, KCTD8, PLGLA, AMPD3, KLHL42, DDX11-AS1, DDX11, SHLD2P1, IRAG1-AS1, OVCH1, OR52E4, GFOD1, CTR9, SNORD97, EIF4G2, RNASE3, IRAG1, CD83, MCUR1, RANBP9, NOL7, C12orf71, RNF182, RNASE2CP,
FLOT1, IER3, TSPAN11, ZBED5, ZBED5-AS1, PTHLH, NSUN3, CSNK2A3, SIRT5, LINC01106, ETNK1, C2CD5, MANSC4, REP15, MRPS35, ERGIC2, FAR2, TRIM64, POLR1A, CCDC91, MED21, HIVEP1, MIR4299, EDN1, TM7SF3,
PPFIBP1, BMAL2, MAK, TMEM14B, TMEM14C, SYCP2L, GCM2, C6orf52, FGFR1OP2, INTS13, GALNT18, MIR5689, LINC00518, STK38L, GCNT2, BHLHE41, ERVFRD-1, SMIM13, ADTRP, ELOVL2, ELOVL2-AS1, OCLN, LOC283194, SLIT2, PAK1IP1,
TMEM170B, MIR920, SMCO2, SSPN, NEDD9, RASSF8-AS1, HLA-DRB1, DKK3, HLA-DRB5, HLA-DRB6, ITPR2, RASSF8, PARVA, MICAL2, USP47, TEC, LINC00477, GOLGA8S, MIR4302

Low copy number (189):
RXFP2, CEP68, LASP1NB, EMD, RALGPS1, TKTL1, CYP4F2, KSR2, TLCD4-RWDD3, APBA1, GPATCH3, GPN2, HLA-DPB2, IMMP1L, MIR4535, MIR3201, LOC284933, FLNA, NUTM2G, IL17REL, PIM3, ALG12, BRD1, LOC90834, ZBED4,
HDAC10, MAPK12, TUBGCP6, KLHDC7B, SYCE3, ADM2, SCO2, NCAPH2, MIOX, MAPK8IP2, LMF2, HMGCLL1, PANX2, MOV10L1, MAPK11, ARSA, CHKB-DT, SHANK3, LOC392196, ZNF705D, ZNF317, ZNF827, ABCG2, CHKB, PDE4B,
TYMP, ELP4, MLC1, PLXNB2, SNX29P2, USP17L7, USP17L2, FAM66D, DEFB130A, LOC100133267, SELENOO, DENND6B, LINC01242, NRIP1, TRABD, MIR876, MIR873, CRELD2, SBF1, LOC729732, TMEM236, MIR511, PPP6R2, RRN3, QKI,
MRC1, FAM66E, ZBTB11-AS1, ARB2BP, PCNP, PDCL3P4, TRMT10C, ZBTB11, IMPG2, MIR3667HG, OR5H1, OR5H14, OR5AC2, OR5H15, OR5H2, OR5H6, OR5K4, OR5K1, GPR15, OR5K2, CLDND1, RPL24, CEP97, ST3GAL6-AS1, ST3GAL6,
RIOX2, SENP7, GABRR3, TBC1D16, CDC50CP, CPOX, OR5K3, NXPE3, LRRC19, TFG, RAB31, LINC00879, TBC1D23, TOMM70, LNP1, ARL6, CRYBG3, NTAN1, CHP2, TMEM45A, C9orf72, IFNK, METRNL, COL8A1, MOB3B,
EQTN, NIT2, NFKBIZ, LINC00488, LINC01205, C3orf85, DPPA4, DPPA2, PLAA, IFT74, TPTE2P3, ZPLD1, RABL2B, MIR3921, LOC152225, CAAP1, DYM, ERN2, TAFA5, LINC01278, LINC00636, DCBLD2, PLK1, DCTN5, RETNLB,
ZC4H2, ASB12, AMER1, MIR1468, SPIN4, CCDC54, LINC00882, BBX, TRAT1, CPT1B, CHKB-CPT1B, LINC00635, FRMD8P1, LAS1L, SLC8A1-AS1, MTMR8, ADGRG7, ZC3H12B, ABI3BP, HHLA2, CMSS1, FILIP1L, ZNF737, FRMPD4, CIP2A,
DZIP3, ACR, EDA2R, IFT57, MORC1, MYH15, CD47, PTCHD1-AS, AR, MIR223, CCDC102B, CBLB, ARHGEF9, ALCAM
